Transcription factor: THRA (thyroid hormone receptor alpha)
Species: Homo sapiens
Database: ChEA3 tissue library, urinary
Content: genes co-expressed with the factor in samples of this tissue

Co-expressed genes (300):
FOLH1, TFAP2B, RP3-432I18.1, DNAJB1P1, SDC4P, SOSTDC1, NPM1P6, RP11-430C1.2, CALM2P3, KRT8P10, CTA-714B7.4, BMPR1AP1, PTMAP2, R3HDM2P2, RP11-641A6.5, POTEKP, ITPR1, CTNNA1P1, KLHL32, RP11-23F23.3, BIRC8, NTRK1, POTEJ, SEPTIN7P8, WASF4P,
ALDOAP2, DYNLL1P3, ANP32BP3, AC079150.2, PRR13P4, YWHAQP7, RP11-438L7.3, RP11-137N23.1, PRPF38AP1, AC111200.7, ACTBP11, HNRNPH1P2, HS6ST1P1, RP13-75G22.1, RP11-492I2.1, CTC-512J14.7, ABCF2P1, CTB-158E9.2, CLIC4P1, RP11-386M24.4, AC005795.1, H4C12, UBBP3, CDV3P1, RP11-30M20.1,
B3GNT2P1, VEZF1P1, RP11-514O12.4, PTMAP1, RANP4, UBBP1, RP11-676M6.1, MTRNR2L13, SERPINH1P1, BRWD1P1, ACTG1P21, MSNP1, RP5-972B16.2, IDH2, TMIE, SEPTIN7P7, CSNK1A1L, HNRNPA1P18, UBE2HP1, RBM8B, RP3-406A7.3, HSP90AB6P, RP11-77P16.1, RP11-93O17.1, HNRNPA1P43,
RP11-759L5.2, EIF5P1, RP11-672L10.5, RANP3, AC005077.7, PTMAP8, RPL34P33, RPLP1P11, RP11-157J24.1, HSPA1L, RP11-572M11.2, ARL2BPP2, ANP32BP1, PPATP1, UROC1, BTBD10P1, RP6-218J18.2, COX6CP16, UBBP4, HNRNPA3P1, AC013470.6, PTBP1P, NUCKS1P1, RP5-837J1.1, IMMTP1,
MAPRE1P1, RP11-524L6.2, NDUFB5P1, RP11-126D17.1, SRPK2P1, TUBB8P6, RP11-286H14.4, TREML2, SERBP1P6, RP11-161H23.10, HMGCL, AC092573.2, DPH3P1, HNRNPH1P3, RPS17P2, STK24P1, CTB-85P21.1, AC009502.1, RP11-548K12.2, TECRP2, ALDOAP1, RP11-92C4.4, DHX9P1, RP3-393P12.1, NPM1P43,
RPS4XP3, RP11-471J7.1, RP11-385M4.2, AL138479.3, RP4-791C19.1, RP11-229A12.2, RP11-313E4.1, PHOX2A, PROS2P, PGAM1P2, RP11-329A14.2, TMED10P1, RP11-129H15.4, RP11-147K6.2, CALM2P2, RP11-467L13.4, RPL17P51, AC002056.3, AC079305.5, AC068137.13, GRK6P1, CAP1P2, TUBBP8, RP11-350E12.5, SHC1P1,
ACTBL2, AC009413.2, IQSEC2, HNRNPA1P46, ELL2P1, RP11-553L6.3, HSP90AA6P, ARL6IP1P1, VTI1BP1, CBX3P4, RP1-144F13.4, RP11-154D3.1, CHCHD3P3, CFL1P4, NPM1P49, RP11-574M7.2, SUCLA2P3, FKBP1C, BTF3L4P3, KRT8P24, RP11-538P18.1, COX5BP1, RP6-29D12.3, RP11-368M16.6, RP4-803A2.1,
FABP3P2, SLC25A5P8, HSP90B2P, RP11-123M21.2, RP11-804H8.5, MTND5P10, AC099535.4, DMRTC1B, PTP4A1P2, RP11-1217F2.1, RIOK3P1, RP1-28C20.1, CTD-2200P10.1, RP1-146I3.1, CTB-95D12.1, EEF1A1P7, MYL6P2, RPS20P35, RP11-416L21.2, AC010492.2, AC017079.3, RP11-32B5.1, F7, KCNJ5, EIF3LP3,
AC108039.1, ST13P18, HDAC5, RP11-295H24.3, RP11-490K7.1, AC114755.4, BTBD6P1, COP1P1, RAP1BP1, LETM1P2, OLA1P1, RPS4XP10, RP11-567G24.1, PDIA3P1, HLA-F, KRT8P5, RP11-164H5.1, RPL36AP6, HSP90AB7P, RP4-764D2.1, HMGN2P22, RPL7P5, EEF1B2P2, DAZAP2P1, RPL30P14,
RP11-342M1.7, RP5-934G17.6, RP4-775C13.1, VWA8P1, COX6CP10, HMGA1P6, GOT2P2, XTBD1P1, RP3-437C15.1, RP11-305L7.5, RP1-136J15.5, RP11-352B15.5, H3-5, NUDT4B, NUDT4P2, PTGES3P1, RP11-51O6.1, RP11-956A19.1, RP11-85G20.2, NDUFB9P2, RPS4XP17, RPL17P20, ACTR3P3, SCDP1, RPL19P14,
DPP3P1, KCNK10, RPS23P7, PFN1P1, RPL35P8, TUBB8P9, AC006028.11, LGMNP1, RP11-1012A1.7, EIF4A1P10, KRT18P43, RP11-555H23.1, KB-1205A7.1, FLT1P1, AFG3L2P1, FCF1P4, RPL35P5, RP11-350J20.9, RP11-219G17.6, HNRNPA3P2, PGK1P2, RP3-467N11.2, ATP5MC2P1, RP11-618P17.4, RP11-549B18.3,
RP1-182O16.1, UBE2NL, RPS15AP9, RP11-481K9.4, RP11-204K16.1, RPL10P1, RP11-389O22.4, EEF1B2P6, RP11-166J22.1, RP11-343B5.1, CACNG3, GAPDHP41, RPS19P1, SDAD1P2, XPOTP1, RP4-580O19.2, RP11-124D2.7, HSPA8P14, RPL18P13, RP5-836E8.1, ABCD1P5, RP6-204F4.2, RPL29P24, RP11-74E24.2, RP11-164N20.2
